Organism: Homo sapiens
Source: Enrichr library DisGeNET
Set type: genes associated with a disease
Resource: https://www.disgenet.org

Genes (77):
ACE, ACE2, ACTA2, AGT, APOE, ARHGEF7, ASCC1, CCL2, CD40, CD68, CDKN2A, CDKN2B-AS1, COL1A2, COL3A1, COL4A1, COX5A, COX8A, CPOX, CXCL1, EDNRA, ELN, ENG, ETS1, GAA, GANAB,
HSPG2, HTR1B, IFNG, IL10, IL1A, IL1B, IL6, JDP2, KLK4, LIMK1, LOX, LPA, MIR34B, MMP13, MMP2, MMP9, MPO, MT-CO2, MYO3B, NFKB1, NOS2, NOS3, NTM, OCLN, P2RY12,
PCNT, PKD1, PKD2, PLOD3, PRDM9, PTGES, PTGS2, REN, SAGE1, SCN11A, SERPINA1, SOX17, STAT1, TGFB1, TGFBR1, TGFBR2, TJP1, TLR10, TLR4, TMEM132B, TNF, TNFRSF13B, TP53, UBR3, VCAN,
WDR48, XCL1

Set: Cerebral arterial aneurysm
